Organism: Bos taurus
Source: Gene Ontology annotations
Aspect: molecular function
Evidence codes: IEA electronic annotation; ISS sequence or structural similarity

Genes annotated directly (2):
- TDRD3 (tudor domain containing 3): enables, IEA; ISS
- ZMYND8 (zinc finger MYND-type containing 8): enables, IEA

Further genes annotated to more specific terms (38):
- BRD3 (bromodomain containing 3)
- BRD7 (bromodomain containing 7)
- CBX2 (chromobox 2)
- CBX4 (chromobox 4)
- CHD5 (chromodomain helicase DNA binding protein 5)
- CHD8 (chromodomain helicase DNA binding protein 8)
- CXXC1 (CXXC finger protein 1)
- DNMT1 (DNA methyltransferase 1)
- DPPA3 (developmental pluripotency associated 3)
- H1-2
- HDGFL2 (HDGF like 2)
- HLTF (helicase like transcription factor)
- ING1 (inhibitor of growth family member 1)
- ING2 (inhibitor of growth family member 2)
- ING3 (inhibitor of growth family member 3)
- ING4 (inhibitor of growth family member 4)
- KMT2E (lysine methyltransferase 2E (inactive))
- LRWD1 (leucine rich repeats and WD repeat domain containing 1)
- MLLT3 (MLLT3 super elongation complex subunit)
- PHF1 (PHD finger protein 1)
- PHF13 (PHD finger protein 13)
- PHF19 (PHD finger protein 19)
- PWWP2A (PWWP domain containing 2A)
- RAG2 (recombination activating 2)
- SPIN1 (spindlin 1)
- SPIN2 (spindlin family, member 2)
- SUV39H1
- SUV39H2
- TAF3 (TATA-box binding protein associated factor 3)
- TAF7 (TATA-box binding protein associated factor 7)
- TNRC18 (trinucleotide repeat containing 18)
- TRIM24 (tripartite motif containing 24)
- UHRF1 (ubiquitin like with PHD and ring finger domains 1)
- WDR5 (WD repeat domain 5)
- YEATS4 (YEATS domain containing 4)
- ZCWPW1 (zinc finger CW-type and PWWP domain containing 1)
- ZCWPW2 (zinc finger CW-type and PWWP domain containing 2)
- ZMYND11 (zinc finger MYND-type containing 11)

GO term: histone H3 reader activity
A histone reader that specifically binds either to an unmodified histone H3 or a form modified by a post-translational modification on a specific residue. The most common PTMs on histones are methylation, acetylation and phosphorylation.
Identifier: GO:0140006
Parent terms: is a histone reader activity
Child terms with annotated genes: histone H3K27me3 reader activity (6); histone H3K9me2/3 reader activity (8); histone H3K4me3 reader activity (14); histone H3K36me3 reader activity (5); histone H3K14ac reader activity (2); histone H3K18cr reader activity (1); histone H3K9cr reader activity (1); histone H3K27cr reader activity (1); histone H3K18ac reader activity (2); histone H3K9ac reader activity (1); histone H3K4me1 reader activity (2); histone H3K23ac reader activity (1); histone H3K27ac reader activity (2); histone H3K18ub reader activity (1); histone H3K14ub reader activity (3)
